# abnormal tooth development

Organism: Mus musculus
Source: Mouse Genome Informatics, Mammalian Phenotype annotations of single-gene genotypes

any anomaly in the formation of the teeth

Genes whose perturbation gives this phenotype (42):
- Alkbh1 (alkB homolog 1, histone H2A dioxygenase): Alkbh1<tm1Klng>/Alkbh1<tm1Klng> PMID:21072209
- Alpl (alkaline phosphatase, liver/bone/kidney): Alpl<tm1Jlm>/Alpl<tm1Jlm> PMID:22991301
- Amelx (amelogenin, X-linked): Amelx<Rgsc888>/Y PMID:20067920
- Antxr1 (anthrax toxin receptor 1): Antxr1<tm1.2Bstc>/Antxr1<tm1.2Bstc> PMID:19622764
- Arl6 (ADP-ribosylation factor-like 6): Arl6<tm2Vcs>/Arl6<tm2Vcs> PMID:27170093
- Barx1 (BarH-like homeobox 1): Barx1<tm1Shiv>/Barx1<tm1Shiv> PMID:22084104
- Bcl11b (B cell leukemia/lymphoma 11B): Bcl11b<tm1.2Leid>/Bcl11b<tm1.2Leid> PMID:19251658; Bcl11b<m1Jpk>/Bcl11b<tm1Jpk> PMID:23727454
- Chst14 (carbohydrate sulfotransferase 14): Chst14<tm1.1Msch>/Chst14<tm1.1Msch> PMID:23360803
- Clcn5 (chloride channel, voltage-sensitive 5): Clcn5<tm1Gug>/Y PMID:11115837
- Col10a1 (collagen, type X, alpha 1): Col10a1<tm1Bhr>/Col10a1<tm1Bhr> PMID:10811836
- Ctsk (cathepsin K): Ctsk<tm1Ypl>/Ctsk<tm1Ypl> PMID:17210673
- Eda (ectodysplasin-A): Eda<Ta-38H>/Y
- Fgf9 (fibroblast growth factor 9): Fgf9<tm1Zgwg>/Fgf9<+> PMID:28169396
- Fuz (fuzzy planar cell polarity protein): Fuz<Gt(OSTGST001398)Lex>/Fuz<Gt(OSTGST001398)Lex> PMID:21935430
- Gja1 (gap junction protein, alpha 1): Gja1<tm1Kdr>/Gja1<tm1Kdr> PMID:11076975
- Gli3 (GLI-Kruppel family member GLI3): Gli3<Xt-J>/Gli3<Xt-J> PMID:9006072
- Irf6 (interferon regulatory factor 6): Irf6<tm1Mjd>/Irf6<tm1Mjd> PMID:22366192
- Irx1 (Iroquois homeobox 1): Irx1<tm1(KOMP)Vlcg>/Irx1<tm1(KOMP)Vlcg> PMID:28746823
- It (irregular teeth): It/It<+>
- Lama5 (laminin, alpha 5): Lama5<Gt1Jhm>/Lama5<+> PMID:16365040; Lama5<tm1Jhm>/Lama5<+> PMID:16365040
- Lrp4 (low density lipoprotein receptor-related protein 4): Lrp4<mitt>/Lrp4<mitt> PMID:17119023; Lrp4<mte>/Lrp4<mte> PMID:17119023
- Lrp6 (low density lipoprotein receptor-related protein 6): Lrp6<Cd>/Lrp6<Cd>
- Map3k11 (mitogen-activated protein kinase kinase kinase 11): Map3k11<m1J>/Map3k11<m1J>
- Mast4 (microtubule associated serine/threonine kinase family member 4): Mast4<em1Sjkm>/Mast4<em1Sjkm> PMID:38945953
- Mmp14 (matrix metallopeptidase 14 (membrane-inserted)): Mmp14<tm1Ktry>/Mmp14<tm1Ktry> PMID:12952213
- Nectin1 (nectin cell adhesion molecule 1): Nectin1<tm1Mjd>/Nectin1<tm1Mjd> PMID:18703497
- Nf2 (neurofibromin 2): Nf2<tm1Gth>/Nf2<+> PMID:10887156
- Nfic (nuclear factor I/C): Nfic<tm1Rmg>/Nfic<tm1Rmg> PMID:12529411
- Nkx2-3 (NK2 homeobox 3): Nkx2-3<tm1Rph>/Nkx2-3<tm1Rph> PMID:12141427
- Osr2 (odd-skipped related 2): Osr2<tm1Jian>/Osr2<tm1Jian> PMID:21420399
- Pax9 (paired box 9): Pax9<tm1Hpt>/Pax9<tm1Hpt> PMID:16236760; Pax9<tm1Hpt>/Pax9<tm1Rbal> PMID:16236760
- Rspo2 (R-spondin 2): Rspo2<tm1Nuv>/Rspo2<tm1Nuv> PMID:21237142
- Runx2 (runt related transcription factor 2): Runx2<tm1Mjo>/Runx2<+> PMID:9182764; Runx2<tm1Mjo>/Runx2<tm1Mjo> PMID:9182764
- Sim2 (single-minded family bHLH transcription factor 2): Sim2<tm1Shmb>/Sim2<tm1Shmb> PMID:12203729
- Smg1 (SMG1 nonsense mediated mRNA decay associated PI3K related kinase): Smg1<Gt(AG0297)Wtsi>/Smg1<+> PMID:23277562
- Sp3 (trans-acting transcription factor 3): Sp3<tm1Sus>/Sp3<tm1Sus> PMID:10675334
- Sp6 (trans-acting transcription factor 6): Sp6<tm1Yoya>/Sp6<tm1Yoya> PMID:18156176; Sp6<tm1.1Ibmm>/Sp6<tm1.1Ibmm> PMID:18297738
- Spry2 (sprouty RTK signaling antagonist 2): Spry2<tm1.1Mrt>/Spry2<tm1.1Mrt> PMID:16890158
- Stag1 (STAG1 cohesin complex component): Stag1<Gt(P099A04)Wrst>/Stag1<Gt(P099A04)Wrst> PMID:22415368
- Thpr: Thpr/Thpr<+>
- Tnn (tenascin N): Tnn<tm1b(KOMP)Wtsi>/Tnn<tm1b(KOMP)Wtsi> PMID:33552067
- Trp63 (transformation related protein 63): Trp63<tm3Aam>/Trp63<+> PMID:23775923

Further genes annotated to more specific terms (69):
Src Odaph Enam Smpd3 Mmp20 Fos Sack1h Amtn di Ostm1 Agpat2 Chuk Nphp3 4930453N24Rik Clcn7 Tgfb1 Otud7a Cpne7 Dip2a Il1r1 Sostdc1 Wnt10a Cnnm4 Dspp Tcirg1
Slc24a4 Fam20c Adgrf2 Tnfrsf11a Relt Ctnnb1 Mitf Traf6 Ssu2 Spi1 Tnfsf11 Bmp7 Itga11 Rogdi Csf1r Notum Fam20a Pitx2 Lama3 Ambn Fst Nfe2l2 Ccl2 Msx1 Snx10
Csf1 Msx2 Trps1 Hhat Ccdc154 Rps6ka3 Col1a1 Fgfr2 Ibsp Dmp1 Edar Dlx5 Ltbp3 Pthlh Lef1 Recql4 Slc4a2 Postn Wdr72

Identifier: MP:0000116
Synonyms: abnormal odontogenesis; abnormal odontogeny; abnormal odontosis; abnormal tooth morphogenesis; tooth development abnormalities
Parent terms: is a abnormal tooth morphology; is a abnormal craniofacial development
Child terms with annotated genes: arrest of tooth development (7); abnormal tooth eruption (35); growth retardation of molars (8); abnormal tooth mineralization (26); growth retardation of incisors (6); abnormal enamel organ morphology (12); abnormal tooth root development (6); abnormal dental lamina morphology (2); abnormal dental follicle morphology (1); abnormal dental papilla morphology (1); abnormal tooth placode morphology (2); abnormal dentin development (21); abnormal enamel development (27); abnormal cementum development (3)
